GO term: keratin filament binding
Species: Danio rerio
Database: Gene Ontology annotations
Description: Binding to a keratin filament, an intermediate filament composed of acidic and basic keratins (types I and II), typically expressed in epithelial cells.
Identifier: GO:1990254
Parent terms: is a intermediate filament binding
Aspect: molecular function
Evidence codes: IBA biological aspect of ancestor

Genes annotated directly (3):
- eppk1 (epiplakin 1): enables, IBA
- sack1ha (scaffolding CK1 anchoring protein Ha): enables, IBA
- sack1hb (scaffolding CK1 anchoring protein Hb): enables, IBA
